Transcription factor: ZNF555 (zinc finger protein 555)
Species: Homo sapiens
Database: ChEA3 tissue library, hematopoietic
Content: genes co-expressed with the factor in samples of this tissue

Co-expressed genes (300):
OR2B7P, FUNDC2P2, OR2B8, AC111200.2, NANOG, FAM124A, RP11-56O18.1, CA5A, PRR19, LIPG, THAP12P9, TLCD2, KB-1980E6.2, CTB-134H23.3, LRIG2, CCL16, SLITRK3, FGF11, RP11-124D2.7, ADAMTS4, HCAR1, DTWD1, SLC16A10, RP11-1016B18.1, PTRH1,
DMKN, ACADL, TMEM134, CACNG8, BICDL1, IFT22, AC005281.1, PIWIL1, PRRG1, ZNF554, FBXO27, WFDC1, CEACAM22P, PLXDC1, PNCK, CTB-60E11.11, CTC-281F24.3, PKD1L2, OR1M4P, RP1-276J11.3, RP11-21C4.5, YAP1P2, TSPY1, RP11-96J19.4, NDUFB2P1,
IFNA12P, AC010141.1, RP5-1033H2.1, RP11-13A1.2, PCDHB9, TMCC1P1, UTP25, MED28P4, GEMIN6, SCN3B, ASAP3, TACC2, IFNA6, SH2D3A, AC010878.3, HSD17B2, ZNF382, NOS1, AC079448.1, RP11-234B24.5, PM20D1, HYAL4, RP3-400B16.2, RP11-286N22.8, ZFP64P1,
SLC17A3, MS4A10, RP11-324E6.4, SLC35E3, LRRC2, ANKS4B, IFNA8, CSPG4P12, RP11-609L23.2, EGFL8, ZNF716, MRPS17P1, HMGB1P39, ATCAY, EML1, TYRO3, SSTR2, GHR, AS3MT, RP11-586D19.1, KRT39, AC004824.1, AC004824.2, RIMS2, GRTP1,
ZBTB8A, PLPP2, AKAP5, OPRD1, ZNF599, SHANK2, SLC6A14, NPHP1, RP11-613F22.7, FUT1, BCAM, RP11-339B21.8, MARVELD3, ALDH8A1, KCNH6, PDE4C, CYP3A5, USHBP1, CFAP74, SVOP, HYKK, MOGAT3, PRSS27, ZFYVE26, MYO15A,
SLC47A1, RP11-382D8.5, ZFP14, MAST1, CNDP1, GDA, MYO3B, HAMP, ADGRF1, CCDC90B, SLC60A2, SULT2A1, RP1-34L19.1, TSPAN10, CHST6, SUSD5, RP11-111M22.2, CCDC169, PRKN, PROSER3, ZNF793, ZNF483, CIROZ, ZNF70, CPQ,
MOBP, RP11-310N16.1, TMEM266, DSG3, FOXL2NB, RP1-296G17.3, P2RX5-TAX1BP3, MPLKIP, MAS1, RP11-487E1.2, PHLDB1, DENND2A, SNX14, AFG2A, DRAXIN, AL365202.1, ZNF396, ZBTB8B, A1BG, DACT3, CTIF, BEND2, GUSBP3, LRP2BP, NPFFR1,
CFAP221, AC092933.4, GLB1L3, TMEM52B, PTGR2, KCTD19, PIGR, VN1R64P, RP11-354K4.1, SLC1A6, ARHGEF4, IGHVII-30-43, YWHAEP5, ARPIN, USP42, AC004813.1, RBM22P2, CTD-2557P19.4, AC005086.3, RP11-235G24.2, GALR1, PPP3R2, SRGAP3, WTIP, CATSPERG,
LYRM7, EFCAB3, BDH1, DPY30, TBC1D32, GRM6, DOCK8-AS1, RNF207, BNIP3P28, ANKS3, MDS2, LRRC36, HES2, ITGA1, GGT6, RP11-82O19.2, ATG10, SLC29A4, OLIG3, RSPH3, SLC51A, FARP1, MAPK13, FBLIM1, AC009541.1,
C1QTNF6, TCF23, RFTN2, C5AR2, BEST1, C15orf40, RPL30P13, DISP2, TMEM130, ATP5PBP5, SLC46A1, MRLN, CTRC, PLA2G4C, KCNJ5, RP11-690I21.3, TMEM120B, FBXO48, SACK1F, RP11-2I17.1, ASGR1, RP1L1, BORCS8, RP11-153I24.5, TTC22,
IYD, TRIM73, PLXNA3, PRSS40A, RP11-762H8.2, HUNK, CYP4F8, AC092568.1, RP11-209M4.1, MPV17L, CLCN2, COLEC12, ESRRB, GJC1, ANAPC15, RP11-231P20.6, FFAR2, SNX15, ITIH5, MANEAL, KCNB1, SYT14, RP11-60C6.6, ADIPOQ, HOXC12,
AC009237.2, BCAS4, RAET1E, SAG, OR4G3P, C3orf70, EPHA10, FGF13, REXO1L1P, TSLIG3C, DMC1, GPR83, ZNF461, GTF2IP7, CHST5, TOGARAM2, HAP1, ESR2, SAMD5, SLC9B1, CHST12, ABCB5, SLC7A14, EFCAB5, OR5C1
